microRNA set: Early-Stage Colon Adenocarcinoma
Species: Homo sapiens
Database: miEAA, HMDD precursor

microRNAs (3):
- hsa-mir-424
- hsa-mir-548am
- hsa-mir-548c
